Organism: Arabidopsis thaliana
Source: Gene Ontology annotations
Aspect: molecular function
Evidence codes: IEA electronic annotation

Genes annotated directly (2):
- cwINV6 (6-&1-fructan exohydrolase): enables, IEA
- FRUCT5 (beta-fructofuranosidase 5): enables, IEA

GO term: fructan beta-fructosidase activity
Catalysis of the hydrolysis of terminal, non-reducing 2,1- and 2,6-linked beta-D-fructofuranose residues in fructans.
Identifier: GO:0051669
Synonyms: exo-beta-D-fructosidase activity; exo-beta-fructosidase activity; fructan b-fructosidase activity; fructan exohydrolase activity; polysaccharide beta-fructofuranosidase activity
Parent terms: is a hydrolase activity, hydrolyzing O-glycosyl compounds
